Organism: Homo sapiens
Source: DisGeNET, all sources
Class: Anatomical Abnormality

Score 0.3 or more (5):
- ADAMTSL2 (ADAMTS like 2)
- PQBP1 (polyglutamine binding protein 1)
- PRG4 (proteoglycan 4)
- ASCC1 (activating signal cointegrator 1 complex subunit 1)
- ANTXR2 (ANTXR cell adhesion molecule 2)

Score 0.1 to 0.3 (3):
COL1A1, COL3A1, RYR1

Score below 0.1, mostly text-mined (103):
- EMD (emerin)
- DMD (dystrophin)
- LMNA (lamin A/C)
- FKBP10 (FKBP prolyl isomerase 10)
- ACTB (actin beta)
- CASQ1 (calsequestrin 1)
- DCN (decorin)
- TGFB1 (transforming growth factor beta 1)
- CAPN3 (calpain 3)
- COL6A1 (collagen type VI alpha 1 chain)
- FBN2 (fibrillin 2)
- FHL1 (four and a half LIM domains 1)
- FN1 (fibronectin 1)
- LAMA2 (laminin subunit alpha 2)
- PIP (prolactin induced protein)
- PLOD2 (procollagen-lysine,2-oxoglutarate 5-dioxygenase 2)
- TIMP1 (TIMP metallopeptidase inhibitor 1)
- FAM111B (FAM111 trypsin like peptidase B)
- AMBP (alpha-1-microglobulin/bikunin precursor)
- BGN (biglycan)
- CACNA1E (calcium voltage-gated channel subunit alpha1 E)
- CACNA1S (calcium voltage-gated channel subunit alpha1 S)
- COL2A1 (collagen type II alpha 1 chain)
- COL6A2 (collagen type VI alpha 2 chain)
- CCN2 (cellular communication network factor 2)
- DNM2 (dynamin 2)
- DPAGT1 (dolichyl-phosphate N-acetylglucosaminephosphotransferase 1)
- TOR1A (torsin family 1 member A)
- EGF (epidermal growth factor)
- EGFR (epidermal growth factor receptor)
- ELN (elastin)
- HIF1A (hypoxia inducible factor 1 subunit alpha)
- HSPG2 (heparan sulfate proteoglycan 2)
- IGHMBP2 (immunoglobulin mu DNA binding protein 2)
- IL1A (interleukin 1 alpha)
- IL1B (interleukin 1 beta)
- IL10 (interleukin 10)
- LOX (lysyl oxidase)
- LUM (lumican)
- SMAD7 (SMAD family member 7)
- MMP1 (matrix metallopeptidase 1)
- MMP9 (matrix metallopeptidase 9)
- MUC2 (mucin 2, oligomeric mucus/gel-forming)
- MYBPC1 (myosin binding protein C1)
- MYH2 (myosin heavy chain 2)
- MYH3 (myosin heavy chain 3)
- MYH7 (myosin heavy chain 7)
- NHS (NHS actin remodeling regulator)
- SERPINE1 (serpin family E member 1)
- PLA2G1B (phospholipase A2 group IB)
- PLA2G2A (phospholipase A2 group IIA)
- PLG (plasminogen)
- PTK2 (protein tyrosine kinase 2)
- PYGM (glycogen phosphorylase, muscle associated)
- RLN2 (relaxin 2)
- ROM1 (retinal outer segment membrane protein 1)
- SGCD (sarcoglycan delta)
- SLC9A1 (solute carrier family 9 member A1)
- SMN1 (survival of motor neuron 1, telomeric)
- SMN2 (survival of motor neuron 2, centromeric)
- TAC1 (tachykinin precursor 1)
- THY1 (Thy-1 cell surface antigen)
- TIMP4 (TIMP metallopeptidase inhibitor 4)
- TNF (tumor necrosis factor)
- TNFAIP6 (TNF alpha induced protein 6)
- TNNI2 (troponin I2, fast skeletal type)
- TNNT1 (troponin T1, slow skeletal type)
- TPM2 (tropomyosin 2)
- TRPC3 (transient receptor potential cation channel subfamily C member 3)
- TTN (titin)
- CSRP3 (cysteine and glycine rich protein 3)
- FZD4 (frizzled class receptor 4)
- PLA2G6 (phospholipase A2 group VI)
- HAND1 (heart and neural crest derivatives expressed 1)
- ECEL1 (endothelin converting enzyme like 1)
- NEDD4L (NEDD4 like E3 ubiquitin protein ligase)
- LPAR3 (lysophosphatidic acid receptor 3)
- SAMHD1 (SAM and HD domain containing deoxynucleoside triphosphate triphosphohydrolase 1)
- EPDR1 (ependymin related 1)
- SLC29A3 (solute carrier family 29 member 3)
- GJC2 (gap junction protein gamma 2)
- KIDINS220 (kinase D interacting substrate 220)
- TRPV4 (transient receptor potential cation channel subfamily V member 4)
- LGR6 (leucine rich repeat containing G protein-coupled receptor 6)
- PIEZO2 (piezo type mechanosensitive ion channel component 2)
- STRA6 (signaling receptor and transporter of retinol STRA6)
- MARCKSL1 (MARCKS like 1)
- SFXN1 (sideroflexin 1)
- AZIN2 (antizyme inhibitor 2)
- MRGPRX3 (MAS related GPR family member X3)
- MRGPRX4 (MAS related GPR family member X4)
- KLHL40 (kelch like family member 40)
- GPR151 (G protein-coupled receptor 151)
- OXER1 (oxoeicosanoid receptor 1)
- TET3 (tet methylcytosine dioxygenase 3)
- GPRC6A (G protein-coupled receptor class C group 6 member A)
- NALCN (sodium leak channel, non-selective)
- MRGPRX1 (MAS related GPR family member X1)
- GADL1 (GAD like acidic amino acid decarboxylase 1)
- VN1R17P (vomeronasal 1 receptor 17 pseudogene)
- GPR166P (G protein-coupled receptor 166, pseudogene)
- PLF (Pulmonary function)
- C1R (complement C1r)

Disease: Contracture
UMLS: C0009917
